hydroxymethylglutaryl-CoA lyase activity (GO:0004419)
Homo sapiens, miEAA, GO Annotations indirect mature

microRNAs (22):
hsa-miR-106b-5p, hsa-miR-125a-5p, hsa-miR-125b-5p, hsa-miR-1976, hsa-miR-335-5p, hsa-miR-345-3p, hsa-miR-370-3p, hsa-miR-4268, hsa-miR-4319, hsa-miR-4448, hsa-miR-4635, hsa-miR-4732-3p, hsa-miR-5193, hsa-miR-5585-3p, hsa-miR-6072, hsa-miR-660-3p, hsa-miR-670-5p, hsa-miR-6729-3p, hsa-miR-6772-3p, hsa-miR-6870-3p, hsa-miR-6891-3p, hsa-miR-6893-3p
